Organism: Homo sapiens
Source: Harmonizome dataset HPO Gene-Disease Associations
Set type: phenotype
Association: gene-phenotype associations by mapping disease genes to disease phenotypes
Measurement: association by data aggregation

Genes (11):
- F10 (coagulation factor X)
- F13A1 (coagulation factor XIII A chain)
- F2 (coagulation factor II, thrombin)
- F7 (coagulation factor VII)
- F8 (coagulation factor VIII)
- F9 (coagulation factor IX)
- GGCX (gamma-glutamyl carboxylase)
- PLAU (plasminogen activator, urokinase)
- SERPINF2 (serpin family F member 2)
- VWF (von Willebrand factor)
- WAS (WASP actin nucleation promoting factor)

Gene list: joint hemorrhage
Link: http://compbio.charite.de/hpoweb/showterm?id=HP:0005261
